Organism: Sus scrofa
Source: Gene Ontology annotations
Aspect: cellular component
Evidence codes: IBA biological aspect of ancestor; IEA electronic annotation

Genes annotated directly (2):
- TLR1 (toll like receptor 1): part of, IBA; IEA
- TLR2 (toll like receptor 2): part of, IEA

GO term: Toll-like receptor 1-Toll-like receptor 2 protein complex
A heterodimeric protein complex containing Toll-like receptor 1 (TLR1) and Toll-like receptor 2 (TLR2).
Identifier: GO:0035354
Synonyms: TLR1-TLR2 protein complex; TLR1:TLR2 complex; TLR2:TLR1 heterodimer; toll-like receptor TLR1:TLR2 heterodimeric complex
Parent terms: is a plasma membrane signaling receptor complex
